microRNA: hsa-miR-421
Species: Homo sapiens
Database: DIANA-TarBase v9

Targets supported by CLASH (8):
CDC42SE2, DNAJC16, PAXBP1, PPP2CB, FAM32A, H2AC11, ISY1, TSR1

Targets supported by CLASH, qCLASH (1):
TUBA1B

Targets supported by HITS-CLIP (846):
KRIT1, RBM14-RBM4, VANGL1, MNAT1, SYNE1, ATR, USP46, MAML2, SENP3-EIF4A1, DNAJB14, LIMCH1, GDAP2, AGO2, CTSS, AMFR, CEP192, SLC25A3, PUM2, TLCD3A, MYPN, CHD8, DMTF1, ARHGAP12, TIMM8B, BTG2,
HNRNPUL2, RCBTB2, PURA, STAU1, MAP1LC3B2, RAB11B, AHSA1, EGFR, PICALM, IPO11, MAGI1, WTAP, WDR26, KIAA1549L, NSD3, ANK2, HNRNPF, HNRNPDL, NAPA, HSPA14, CASP2, ERBIN, LAMB1, BIRC2, CCNI,
PALS1, SCHIP1, CPEB3, TNRC6C, MAP1B, EIF4G3, GPR12, AKAP9, ATM, GNA12, B3GALT1, CEBPD, ENSG00000276418, USP3, SLC20A1, GARS1, KCTD3, ZBED6, OSBPL11, TTK, FBH1, HNRNPAB, SPTY2D1, SRPK1, LOC128125822,
ADGRB3, FKBP1A, ENSG00000257921, TAGLN2, FAM120C, DYNC1I2, MEF2A, ZNF267, ENSG00000285542, USP8, PAPSS2, HMGA2, ANKHD1-EIF4EBP3, MLLT3, EML4, RAPGEF6, AGAP3, PTPRZ1, RIF1, ASPM, PHACTR3, NUP54, NR1D2, SPOCK2, CKAP5,
PTGFRN, TMEM242, MORF4L2, CAB39, EGLN1, TARDBP, KIDINS220, HSPH1, EXOC2, FAT4, SH3D19, SAP30L, IVNS1ABP, KLF6, ZNF585B, RBM27, LTBP1, EVI5, PLCXD3, ATP11C, SMAP2, SDE2, ARFGEF1, KIF3B, ENTPD5,
ACACA, ATRNL1, PRKCI, MSL2, PLCL1, DNAJC13, ELK3, DCAF6, RDH14, SIK3, DCP1A, BAZ2A, ITGAV, SEH1L, ATF7IP, CMPK1, CMIP, PRKDC, OGT, MRTFB, PMEPA1, G3BP2, TTN, OLFML2A, ENC1,
PAFAH1B1, FNBP1L, CHST15, EPB41L3, RNF2, TTC28, FLRT3, HMGB3, ZC3H15, PAK2, GOLGA4, BDP1, LIPH, ENSG00000285130, SGCB, RAB5B, SPTAN1, DIMT1, PHLPP2, CEMIP2, MAGED1, TMEM132B, PCM1, RYR3, ANKIB1,
CS, SMC4, AGTPBP1, FAM117B, CLSTN1, ASH1L, ROR1, PNMA1, FMR1, CEP97, FGD4, BACH2, NOTCH1, UTP14C, MARCHF6, TYW1, SLC9A1, SKIC2, KLHL29, SRGAP3, AMD1, ZRANB1, ASB3, FILIP1, CASP3,
ERLEC1, NR6A1, CSNK2A3, SHPRH, SLC44A1, BAG1, QTMAN, TET2, EIF5B, LMBRD2, KIF11, RBM8A, PDK3, OSBPL8, RAB5A, BICRAL, SETD3, ZMIZ1, IGF1R, CTNNA1, SLC30A7, LSM14A, RPS6KA3, COPS7B, GUCY1B1,
DUSP4, FRYL, MAP3K5, KMT2C, CADM2, RRAGB, SLC8A2, DHX38, NABP1, KDM2A, CDK13, FAR1, FTSJ3, TOP2B, RFX7, TXNDC11, RASA1, MTMR12, CEP85L, MAPT, ATG7, NUDT11, CSRNP1, TUBB, SEC23IP,
LEMD3, XPO1, DCUN1D1, ANLN, ETF1, WWC1, TEX2, CDIPT, ABCB1, IPO5, MDH1, YIPF3, TOP2A, ANKFY1, NTPCR, THAP12, SCN2A, COX7B, UNC13C, LSM14B, HERC3, ABAT, MRPS35, ELAVL2, PPHLN1,
ACTR5, ZBTB7B, MYH10, DCAF13, PROM1, RRAS2, KTN1, HP1BP3, ECPAS, AGL, CFL2, TTC21B, PAN3, TOMM70, CYLD, DYM, GRM5, EMSY, CSNK1A1, SRSF11, OBI1, PRDM2, NUCKS1, CCN2, ABCC5,
ZMYM4, HPS3, CNBP, KDM5A, ITCH, ZMYM1, CLIP2, SKIC8, EIF2AK4, LUZP1, RAB2B, MTFR1, ATP8B1, TCF4, ENSG00000286001, CRTAP, PCBP2, FLRT2, APP, KLHL36, KLHL15, RALGAPB, GNAQ, HNRNPUL1, WDR11,
STX6, PAM, KLHDC3, ATF2, NLGN1, USP10, CAPN7, GPRC5A, AP2A1, PRKACB, ZFR, PTPRO, SIK2, GSPT1, ATP6V1C1, AP1S2, HMG20A, ARX, C19orf47, GPD2, ANKRD50, ALKAL2, GPC4, ATP6AP2, ENSG00000287856,
ZSWIM6, IDH1, FUBP1, PTPN13, CPSF3, COL5A2, PPARGC1B, USP53, SENP3, FSBP, PRKAR2A, BAZ2B, STK3, CCNT2, NCOA6, DCP2, SETX, ZNF680, AP1G1, TRPM7, AMMECR1L, GLUD1, CSTF2, PHC3, DPP8,
CLASP1, NUP98, HS2ST1, RALYL, WWP2, WLS, RUVBL1, TIAM2, CHST2, ERBB4, PHAX, SALL1, ZBTB20, TMEM203, IPO7, SLC1A2, BRIP1, SERPINE2, STRN3, SLC7A14, NID1, EPHA6, BCLAF3, ZBTB10, TIMM8A,
BTG3, RICTOR, RFX3, APBB2, SMU1, TCF7L2, CREB1, NKRF, TNFAIP1, BCLAF1, RCN2, HAUS2, ATP2B4, COBLL1, LGI1, MAPK6, ILF2, SMAD4, QSER1, SHLD2, ETS1, HIF1A, NXN, EXOC6B, KEAP1,
SDHA, PDCD4, TMED1, GNS, COPS2, BMPR2, RASA2, DOK6, PPM1E, NIBAN1, TENM2, PLS3, FUT9, PSME4, NMB, CENPF, DDX39A, ENSG00000273217, IFT20, SLC35F5, FBXW5, CIRSR, MAP4, CCT4, ACLY,
PIP4K2A, KDM3A, RAPGEF1, SPRY1, MAPKBP1, VSTM2A, APAF1, C11orf87, ZNF148, SMARCD1, RIPOR2, SCG2, HNRNPLL, ARHGEF7, REV3L, VMP1, RGS2, IGF2R, MINDY2, SMARCA2, NR2C2, ARK2N, MAP7D2, DARS1, RCAN2,
VIRMA, UXS1, PIAS1, APPBP2, NEMF, ZNF609, ELOVL6, STAT5A, CRIM1, NEK10, HNRNPA1L3, SEMA6D, NAA25, IGSF3, RNF146, AP3M1, TANC1, SHANK2, CCDC47, XPO4, PPM1A, CPS1, HLTF, ANXA5, CD47,
CAD, PRKAB2, SEC11C, NAB1, MARCHF7, ARF6, HSPA4, CEBPB, TIMP2, NEK2, CSDE1, UBA6, PTPRK, POLR2B, ZNF292, IPO8, ADGRL3, TFCP2, RTF1, PHF2, PPP4R3B, MAP4K4, PAPOLA, ANKRD28, TMF1,
PAPOLG, TRIO, MEIS2, ENSG00000256206, PCNX4, ETFA, TOMM34, CASD1, GOLGA5, BICD2, MAPKAPK2, MIPEP, PURB, IGF2BP3, CAPRIN1, ATXN7L3B, DDB1, TRPC4AP, PPP2R5E, C5orf24, LIN9, RHOBTB3, ELL2, CHD2, ZFC3H1,
TXNRD3, OBSL1, PPP1R16B, FAM120A, FNIP1, CNTNAP1, SUZ12, GXYLT2, NFAT5, SUCO, PCNP, PCGF5, RANBP6, PIK3CA, SON, TENT4B, OGA, BTAF1, WRN, GNPAT, PSME3IP1, NT5E, RABL3, SPAST, XK,
ZDHHC7, SBNO1, MTG1, WIPI1, PSME3, LUC7L3, SLC40A1, ARRDC3, ENSG00000241489, MMS19, ATP8A2, TNRC6B, USO1, PCDH17, ZZEF1, ORC5, NFE2L2, ACBD3, TCTN3, BLTP1, PTP4A1, HGS, COPB1, BAG4, IL6ST,
TNKS2, RAB33A, CUL3, ATAD2, MKRN1, VLDLR, RBM12, TDRD6, HNRNPH3, GPR137B, STK16, ARF1, MAGI2, H1-0, TBC1D9, ANKRD17, RYR2, TET3, EFCAB14, VAT1L, DIAPH1, GATA3, PATZ1, MLLT6, MMADHC,
ATP1A1, TSFM, RXRG, IREB2, ATP6V1F, FBRSL1, YME1L1, MEF2C, ANKAR, AP2B1, SV2A, CNOT6L, ENAH, TRPS1, GMPS, STXBP3, POMT1, LDHA, ENSG00000289027, ITGA2, CUL4A, ASAP1, FGF14, OAT, PRKAA1,
SH3PXD2A, HELZ, SKIL, DENND4A, BIRC6, CUL4B, DNAJA2, RNF214, PGBD4, TDG, AFF3, INPP5A, ZC3H12C, ATXN10, ITPR2, HSPD1, FEZ2, PNRC1, ENY2, KIAA1958, DDX42, NFXL1, CSE1L, SLITRK4, PCLO,
PPAT, PARK7, ZDHHC16, DNAJC27, KDM5B, EIF3F, KLF5, MED14, CSF1, GFPT1, ST7L, STRN, TOX, SLK, MICAL2, SLC5A3, SANBR, NUP107, TAFA2, AFF4, BCOR, OPA1, WDR7, TNKS, SLC17A7,
NBN, JADE1, ATG2B, LCMT1, CNOT1, MYCN, RNF13, TSC22D3, LRP1, VPS13D, ENSG00000285953, RAPGEF2, XPO5, TK1, PJA2, MMP16, LRRC4, ASTN2, UBE4B, MAPK14, BRD10, MAGED2, ANKHD1, CHD9, ENSG00000254536,
SMARCC1, NUFIP2, ZZZ3, IBTK, XIAP, XRRA1, ENSG00000288699, SH2B3, DUSP16, NUB1, TSLIG2, PHTF2, UBA5, NCOA3, FBXO30, DHDDS, MTCH2, GABPB1, CDH13, ATP5F1A, ELOVL4, GTF2A1, ARID4B, GPBP1, NNT,
PITPNB, RC3H2, SPOCK3, SCN3A, SRSF1, FASTKD5, FXR2, XRCC5, CPEB4, KCNJ8, USP37, NFKBIZ, SIRAL2, ELP2, NFYA, KIF2A, TAOK1, CCT7, PEDS1-UBE2V1, PGAP1, MAT2A, COL1A2, ZMYM2, EIF2S3B, RUNX1T1,
KYAT1, PITPNM3, ATAT1, SF1, MTDH, NRDC, PTPRB, ARL4C, S100PBP, GTF2H2, ATP8A1, CBLB, TOM1L1, TBC1D13, COL12A1, DLG1, IDS, NCAPG, RAD54B, TRIM23, IQCJ-SCHIP1, SCN1A, EIF4A2, KBTBD8, ADAMTS6,
PIAS2, TRIP12, NCKAP1, LONP2, RO60, INO80D, UBE2B, ZNF121, JAKMIP2, CAMSAP2, PRX, SPTBN1, TRAPPC11, ATXN7, CCSER2, RIOK1, GABRB3, WWP1, RARA, KBTBD4, RORB, GLRB, UBR2, ATAD2B, PPP4R3A,
PDHA1, ANGEL2, ARHGAP5, SENP7, NAA50, FNIP2, SMARCA5, TNPO1, SRSF3, NAA16, HIVEP2, KLF7, RAP2A, RSBN1L, RPS6KB1, RBM33, MGAT4A, CTNND2, R3HCC1L, SFT2D2, ACSL3

Targets supported by HITS-CLIP, PAR-CLIP (100):
- ADAR (adenosine deaminase RNA specific)
- AK7 (adenylate kinase 7)
- AKIRIN2 (akirin 2)
- ANKRD52 (ankyrin repeat domain 52)
- ARHGAP29 (Rho GTPase activating protein 29)
- ARHGEF12 (Rho guanine nucleotide exchange factor 12)
- ARID1B (AT-rich interaction domain 1B)
- ARPP19 (cAMP regulated phosphoprotein 19)
- ATP5F1B (ATP synthase F1 subunit beta)
- ATP5PF (ATP synthase peripheral stalk subunit F6)
- AURKA (aurora kinase A)
- BRD2 (bromodomain containing 2)
- CHD7 (chromodomain helicase DNA binding protein 7)
- CIC (capicua transcriptional repressor)
- CLTC (clathrin heavy chain)
- CNOT11 (CCR4-NOT transcription complex subunit 11)
- CREBRF (CREB3 regulatory factor)
- CTDSPL2 (CTD small phosphatase like 2)
- DDX17 (DEAD-box helicase 17)
- DHX15 (DEAH-box helicase 15)
- DIDO1 (death inducer-obliterator 1)
- DMXL1 (Dmx like 1)
- DNM1L (dynamin 1L)
- DST (dystonin)
- DYNC1H1 (dynein cytoplasmic 1 heavy chain 1)
- DYRK1A (dual specificity tyrosine phosphorylation regulated kinase 1A)
- EIF4G2 (eukaryotic translation initiation factor 4 gamma 2)
- FAM91A1 (family with sequence similarity 91 member A1)
- FEM1B (fem-1 homolog B)
- GLCCI1 (glucocorticoid induced 1)
- GOLM2 (golgi membrane protein 2)
- GPSM2 (G protein signaling modulator 2)
- HDLBP (high density lipoprotein binding protein)
- HNRNPA1 (heterogeneous nuclear ribonucleoprotein A1)
- HNRNPK (heterogeneous nuclear ribonucleoprotein K)
- HNRNPL (heterogeneous nuclear ribonucleoprotein L)
- HUWE1 (HECT, UBA and WWE domain containing E3 ubiquitin protein ligase 1)
- INTS7 (integrator complex subunit 7)
- ITPRID2 (ITPR interacting domain containing 2)
- JARID2 (jumonji and AT-rich interaction domain containing 2)
- KANSL1 (KAT8 regulatory NSL complex subunit 1)
- KHSRP (KH-type splicing regulatory protein)
- KMT2A (lysine methyltransferase 2A)
- KMT2D (lysine methyltransferase 2D)
- MARCKS (myristoylated alanine rich protein kinase C substrate)
- MARCKSL1 (MARCKS like 1)
- MBNL1 (muscleblind like splicing regulator 1)
- MDM2 (MDM2 proto-oncogene)
- MED13 (mediator complex subunit 13)
- MED13L (mediator complex subunit 13L)
- MEF2D (myocyte enhancer factor 2D)
- MTOR (mechanistic target of rapamycin kinase)
- MYCBP2 (MYC binding protein 2)
- NISCH (nischarin)
- NOTCH2 (notch receptor 2)
- NR2F2 (nuclear receptor subfamily 2 group F member 2)
- NR3C1 (nuclear receptor subfamily 3 group C member 1)
- NUP155 (nucleoporin 155)
- NUP205 (nucleoporin 205)
- PHB2 (prohibitin 2)
- PIP4K2B (phosphatidylinositol-5-phosphate 4-kinase type 2 beta)
- PMPCB (peptidase, mitochondrial processing subunit beta)
- POU2F1 (POU class 2 homeobox 1)
- PPP1CC (protein phosphatase 1 catalytic subunit gamma)
- PSMA1 (proteasome 20S subunit alpha 1)
- PUM1 (pumilio RNA binding family member 1)
- RBL1 (RB transcriptional corepressor like 1)
- RSPRY1 (ring finger and SPRY domain containing 1)
- SAMD1 (sterile alpha motif domain containing 1)
- SAMD4B (sterile alpha motif domain containing 4B)
- SELENOF (selenoprotein F)
- SF3B1 (splicing factor 3b subunit 1)
- SGPP1 (sphingosine-1-phosphate phosphatase 1)
- SMG1 (SMG1 nonsense mediated mRNA decay associated PI3K related kinase)
- SMNDC1 (survival motor neuron domain containing 1)
- SOX4 (SRY-box transcription factor 4)
- SREBF1 (sterol regulatory element binding transcription factor 1)
- SRSF7 (serine and arginine rich splicing factor 7)
- STK38 (serine/threonine kinase 38)
- STYK1 (STY kinase 1)
- TAF5L (TATA-box binding protein associated factor 5 like)
- THBS1 (thrombospondin 1)
- TMPO (thymopoietin)
- TPR (translocated promoter region, nuclear basket protein)
- TRAM1 (translocation associated membrane protein 1)
- TRIM2 (tripartite motif containing 2)
- TSC22D2 (TSC22 domain family member 2)
- TTC27 (tetratricopeptide repeat domain 27)
- UBE3C (ubiquitin protein ligase E3C)
- UBR4 (ubiquitin protein ligase E3 component n-recognin 4)
- UHMK1 (U2AF homology motif kinase 1)
- VCP (valosin containing protein)
- VEZF1 (vascular endothelial zinc finger 1)
- VPS13A (vacuolar protein sorting 13 homolog A)
- WASHC4 (WASH complex subunit 4)
- WDR44 (WD repeat domain 44)
- XPOT (exportin for tRNA)
- ZBTB34 (zinc finger and BTB domain containing 34)
- ZFP36L2 (ZFP36 like 2 zinc finger CCCH-type)
- ZNF12 (zinc finger protein 12)

Targets supported by HITS-CLIP, qCLASH (1):
- COG5 (component of oligomeric golgi complex 5)

Targets supported by PAR-CLIP (330):
GLUL, GAL, IQANK1, BTBD7, AHR, ITGA5, HIPK2, FAM177A1, MORC3, OXR1, PPP3CA, ALCAM, ALDH18A1, RBM25, NOL6, DDX3X, GDI1, RAVER1, KARS1, GAB2, IMPA1, MMP10, CCNT1, PABIR2, MARK1,
YIPF4, SECISBP2L, LMTK2, GTF2F1, TAP1, MLLT10, UNC45A, ELFN2, SEPTIN9, SP1, IFIH1, PRELID3B, TM9SF2, BRPF1, CYP4F11, BMI1, PABPC3, ASB1, GGNBP2, MED6, ZBTB6, NUMBL, KCTD20, PBDC1, SIX4,
BTBD1, SKA2, PRMT2IP, CABIN1, EIF4G1, XBP1, SRP19, EDC3, PDP1, ZNF621, RNGTT, SLC7A5, PPP2R2A, GRN, PITHD1, SMC2, FBXO34, MTRNR2L1, TGFBRAP1, PIK3R3, CSNK1G1, EIF4A1, FANCE, GMIP, MAFG,
ZNF655, P3H2, TECPR2, N4BP2, ACIN1, GCN1, PGRMC2, MIDEAS, SFN, KRT18, DBN1, DIPK1A, PPTC7, PLXNA4, GAN, SPRY4, SLC9A6, CCT3, USP54, PLEKHB2, PDE12, MAP2K4, SYNM, MCM4, CLDND1,
BAP1, PRR14L, RUFY2, TAOK2, ARID3A, TUBG1, GID8, RNASEH1, ZNF462, RPS6KA5, PELI1, KLF13, SLC43A1, SLC16A1, NSUN7, ERC1, MAT2B, FMNL2, PEG10, NSD1, CSF2RB, RPL7L1, ENTPD7, LMNB1, CCAR2,
C3orf52, ABTB2, AKAP12, VPS45, VPS25, SMURF1, FOXN2, SKA1, LARP4B, PPARG, WBP1, CREBZF, IFNLR1, PRCC, GATAD2A, RNF138, TXLNG, OAS2, SSR1, CPEB2, YARS1, TRIP13, UBE2T, PARN, HSP90B1,
MSL1, IST1, CENPE, MXI1, MAPRE1, MT-ND6, TBL3, MAP3K1, MAP2K7, DCUN1D3, PKN2, ALG3, SLC4A7, WIZ, CLINT1, RABGAP1, TRIM27, BRWD1, WDR1, ZNF318, C5orf46, AGO1, PRKD2, UGP2, DDR1,
PARP1, EEF2, ACAA2, NPTN, PRPF8, TSPAN5, RPL13, PCNX3, CCDC88A, EXOC4, MCM10, QKI, LCP1, NCAPD2, B3GNT2, WDR33, MRPL4, FBXO28, NPLOC4, HADHB, PML, CARS1, ENSG00000285304, MFN2, PCID2,
ZNF789, KMT5C, SMYD5, COPS3, ST6GAL1, SLC71A1, FAM168B, MED23, TMEM39A, G3BP1, PKM, BRD8, IRS1, UQCRC2, SLC25A28, PNISR, VPS26A, TMEM237, SCD5, CEP55, UBE2G1, EPHA2, MALT1, FRK, NUP58,
ZNF503, SETD2, HNRNPH1, MST1R, CACUL1, NR4A2, SSB, KCTD9, CRKL, GANC, RPUSD3, TMEM107, PMAIP1, ASXL1, GREM1, MPV17, PCDHA10, PERP, THOC5, EIF6, AHNAK, INTS1, TM4SF1, CLUH, ABL2,
PARP12, ZNF451, EP300, MTMR1, MTRFR, RNF216, ZNF746, EPG5, CAMKMT, FOXK1, DDX21, CDAN1, SEPHS1, ACSL4, VHL, PPP1R14C, ATRN, ERLIN1, FCF1, TOR1AIP2, SLC35F2, TF, TMEFF1, MACROD2, U2AF2,
PABPC1, CAP1, SUB1, HNRNPA0, CSNK2A2, PSAP, MRPL19, RACGAP1, ENO1, BMP4, PIK3CB, PRKX, INKA2, ATP2B1, SLC25A5, IRF2BP2, PNN, CCND1, SNRNP200, GLP2R, NCK2, EIF3K, NEURL4, SUPT3H, GSKIP,
PRDX4, CFL1, SYT11, DCAF8, CPSF2, SRM, KPNA2, HECTD1, MRPL45, NAP1L4, NEDD4L, FBXL3, MAP3K3, AATF, TUBA1C, PTAR1, TCF20, GIGYF1, CD3G, AKT3, TIPARP, HIPK1, NFE2L1, SMAD5, PLEKHG5,
EIF3D, UBTF, CBX4, KDELR2, IGF2BP2
